Organism: Homo sapiens
Source: Enrichr library PFOCR Pathways 2023
Set type: genes read from a pathway figure of a published paper
Resource: https://pfocr.wikipathways.org/

Genes (18):
BCR, PAX5, E2F6, E2F1, TRADD, CDK2, CD40, ATR, CDC25C, ATG7, ATG3, MDM2, BCL2, IRF4, CDK6, ATG5, BCL6, PIM1

Gene list: PMC6580952 F1
Study: PMC6580952
